Organism: Homo sapiens
Source: UniBind robust binding sites (part 3 of 4)
Method: ChIP-seq peaks with a well-placed motif match, within 1000 bases of a transcription start site; from most of the collection's experiments

Genes with a site, most supported first, continued:
SEPTIN7P2, ENSG00000291208, BAZ1B, RCC1L, MTERF1, LOC112267986, ASNS, ZNF655, ENSG00000272647, ZSCAN25, ZNF3, MCM7, AP4M1, MBLAC1, AC073842.2, LAMTOR4, ENSG00000288976, ZCWPW1, MEPCE, GNB2, TRIP6, MIR6875, SRRT, PRKRIP1, DNAJC2,
BCAP29, AC004839.2, TES, ENSG00000279086, CAPZA2, LSM8, TMEM209, SSMEM1, AC008154.1, BPGM, STMP1, IFT56, TRBV12-4, TRBVB, EPHA1, EZH2, ZNF398, ZNF425, RN7SL521P, ZNF777, KRABD3, LRRC61, ENSG00000188707, RHEB, LINC01003,
NCAPG2, AC107918.5, LOC102725080, VPS37A, CNOT7, FGL1, SLC39A14, ENSG00000253125, EBF2, ADRA1A, LOC100130612, POFUT3, TTI2, SNORD13, ENSG00000253569, BRF2, BAG4, LSM1, TACC1, SLC20A2, SMIM19, UBXN2B, RRS1, RRS1-DT, VCPIP1,
C8orf44-SGK3, AC023200.1, PEX2, ENSG00000288756, ZFAND1, TRIQK, PLEKHF2, RPL30, ENSG00000288752, VPS13B, VPS13B-DT, POLR2K, RAD21, RAD21-AS1, MIR3610, DSCC1, AC068228.3, ZNF572, PCAT2, ENSG00000229140, AGO2, ENSG00000280303, SLC45A4, GLI4, ZC3H3,
RN7SKP175, AC067930.8, PYCR3, ZNF623, SCRIB, SHARPIN, MAF1, HSF1, ZNF251, ZNF517, ZNF7, PDCD1LG2, BRD10, MIR4665, AL354707.1, DENND4C, MLLT3, TZMP1, DNAJA1, CHMP5, BAG1, NOL6, UBAP1, RUSC2, CD72,
HRCT1, RNF38, POLR1E, FXN, VPS13A, GNA14-AS1, QNG1, HNRNPK, RMI1, TUT7, AL353752.2, AL772337.2, CENPP, NOL8, CARD19, LOC101927993, MIRLET7A1HG, TMOD1, TRIM14, RAD23B, KIAA1958, ENSG00000230185, AKNA, FBXW2, B3GALT9,
MIR181A2HG, ARPC5L, ENSG00000289285, NIBAN2, STXBP1, DNM1, ODF2, DYNC2I2, IER5L, NTMT1, TOR1A, TSC1, GFI1B, SURF6, BRD3OS, DNLZ, SEC16A, C9orf163, ARRDC1, ENSG00000283411, MT-TF, MT-TV, MT-RNR2, MT-RNR1, MT-ND1,
MT-TL1, MT-ND3, MT-ND4, MT-TG, MT-TR, MT-ND4L, AKAP17A, TLR7, SYAP1, TXLNG, PHKA2, ENSG00000286724, ZFX, ZFX-AS1, DMD, DYNLT3, MAOB, USP11, ZNF182, SPACA5, RBM3, AC115618.1, OTUD5, ENSG00000288908, GPKOW,
ENSG00000289245, PHF8, APEX2, VCF2, SPIN2B, AL022157.1, RPS4X, ATRX, ENSG00000223546, NXF3, LL0XNC01-250H12.3, WDR44, RPL39, LOC107985694, RNF113A, NDUFA1, ENSG00000101883, NKAPP1, UTP14A, ENSG00000228089, STK26, RAP2C, SLITRK4, SSR4, HCFC1,
FLNA, IKBKG, FUNDC2, RAB39B, EIF1AY, TTTY10, DDX11L17, ENSG00000272438, HES4, C1orf159, MXRA8, CDK11A, ENSG00000227775, NADK, FAAP20, TPRG1L, AL513320.1, ENSG00000227589, LINC01134, ICMT, ICMT-DT, NOL9, TAS1R1, PHF13, KLHL21,
ENSG00000228750, ERRFI1, ENSG00000238290, RERE, SLC2A5, H6PD, PIK3CD-AS1, CLSTN1, KIF1B, PGD, AL354956.1, DFFA, CASZ1, MTOR, DISP3, AGTRAP, NPPB, AC254633.1, KAZN, TMEM51, TMEM51-AS1, EPHA2, ENSG00000227959, RNU1-1, AL137802.2,
ATP13A2, ENSG00000288636, SDHB, ALDH4A1, PLA2G5, AL139254.3, HP1BP3, USP48, ENSG00000283234, ID3, PITHD1, ELOA-AS1, SRSF10, STPG1, NIPAL3, CLIC4, SYF2, AL031432.4, ENSG00000284657, AL020996.3, UBXN11, CD52, HMGN2, ENSG00000235069, FGR,
IFI6, FAM76A, AL020997.5, THEMIS2, RPA2, MED18, PHACTR4, RAB42, YTHDF2, ENSG00000289291, TMEM39B, AL445248.1, KPNA6, IQCC, ENSG00000224066, EIF3I, TMEM234, ZSCAN20, RPL12P45, ZMYM1, SFPQ, AL596257.1, MEAF6, AIRIM, INPP5B,
MACF1, PABPC4, HEYL, P3H1, C1orf50, ENSG00000283580, CFAP144, EBNA1BP2, CFAP57, MIR6733, ARTN, IPO13, ENSG00000288573, DMAP1, RNU6-369P, TMEM53, ARMH1, PTCH2, ENSG00000226499, TESK2, ENSG00000288208, DMBX1, TAL1, BEND5, CDKN2C,
FAF1, OSBPL9, KTI12, ECHDC2, NDC1, TCEANC2, TMEM59, MIR4781, MRPL37, CYB5R5, PCSK9, USP24, MIR4422HG, AC093424.1, NFIA, USP1, ANGPTL3, DOCK7, DOCK7-DT, DEPDC1, DEPDC1-AS1, ANKRD13C, ANKRD13C-DT, PTGER3, RABGGTB,
SNORD45C, ST6GALNAC3, USP33, MIGA1, RNA5SP21, LINC01781, LOC124904808, RPF1, LINC01555, ZNHIT6, SH3GLB1, CLCA4-AS1, GTF2B, GBP3, RPAP2, GLMN, RN7SL692P, BCAR3, RWDD3, RWDD3-DT, AGL, SLC71A1, ENSG00000288826, DBT, ENSG00000230287,
RTCA, ENSG00000224616, GPSM2, ATXN7L2, STRIP1, LOC105378895, LAMTOR5, CHI3L2, ST7L, CAPZA1, RHOC, SLC16A1, ENSG00000226419, TRIM33, BCAS2, CSDE1, ENSG00000233730, LOC124904669, ATP1A1, AL390066.1, TTF2, TRIM45, VTCN1, MAN1A2, WDR3,
GDAP2, PHGDH, RNVU1-4, NUDT17, HJV, ENSG00000230832, FMO5, ACP6, RNVU1-3, ENSG00000206828, LINC00869, ANP32E, CA14, CIART, ENSG00000289041, MINDY1, CDC42SE1, MLLT11, PI4KB, AL391069.3, SELENBP1, PSMB4, SNX27, TDRKH, TDRKH-AS1,
S100A11, LCE3D, ILF2, SLC27A3, GATAD2B, LOC101928059, CRTC2, SLC39A1, CREB3L4, AL358472.3, JTB, JTB-DT, HAX1, IL6R-AS1, KCNN3, AL451085.1, THBS3, MTX1, GBA1LP, ARHGEF2, MEF2D, NES, PRCC, PEA15, SLAMF7,
TSTD1, ENSG00000270149, USF1, KLHDC9, TOMM40L, AL592295.4, AL592295.5, AL590385.1, FCRLB, DUSP12, ATF6, ATF6-DT, MGST3, ALDH9A1, ENSG00000215838, TADA1, CREG1, BLZF1, NME7, SCYL3, GORAB, GORAB-AS1, AL021026.1, FMO4, PIGC,
TNFSF4, PRDX6, PRDX6-AS1, CACYBP, LOC105371622, COP1, ENSG00000236021, ANGPTL1, TOR3A, ABL2, ENSG00000230124, OVAAL, KIAA1614, RGL1, ARPC5, TSEN15, NIBAN1, SWT1, TRMT1L, IVNS1ABP, ENSG00000273004, ENSG00000235083, AL136987.1, RGS1, RGS2,
DENND1B, LINC00862, PHLDA3, IPO9, IPO9-AS1, PPP1R12B, ENSG00000228288, AC098934.4, ENSG00000291234, RABIF, CHI3L1, LINC01353, NFASC, AC096675.1, DSTYK, TMCC2, NUAK2, AC244034.2, MAPKAPK2, PFKFB2, YOD1, CD46, TRAF3IP3, SYT14, ENSG00000203706,
HHAT, RCOR3, LPGAT1, LPGAT1-AS1, PPP2R5A, FLVCR1, FLVCR1-DT, ANGEL2, CENPF, KCTD3, GPATCH2, SPATA17, EPRS1, ENSG00000227925, CAPN8, LOC124900425, NVL, CNIH4, ENSG00000229400, LOC102723834, C1orf35, IBA57, IBA57-DT, ENSG00000229840, AGT,
CAPN9, TTC13, ARV1, TSNAX, TSNAX-DT, TSNAX-DISC1, ENSG00000287856, MAP10, AL360006.1, AL161640.2, AL161640.1, LINC02971, LNCATV, B3GALNT2, GNG4, LYST, ENO1P1, LOC105373223, FH, OPN3, CHML, AL133390.1, EXO1, ENSG00000288723, LINC01347,
SDCCAG8, CEP170, HNRNPU, BX323046.1, ENSG00000235021, ZNF670-ZNF695, ZNF670, LINC02897, ZNF496, ZNF496-DT, ENSG00000289728, DIP2C-AS1, LARP4B, LARP4B-DT, GTPBP4, AL359878.1, AL441943.1, PITRM1, AL451164.1, KLF6, ENSG00000288755, ENSG00000233117, AKR1C3, LOC124900291, ENSG00000288922,
LOC105376380, GDI2, AL596094.1, ENSG00000240180, RBM17, ITIH2, KIN, USP6NL, ENSG00000289920, PHYH, SEPHS1, ENSG00000289585, ENSG00000235410, ENSG00000228547, C1QL3, AL353576.1, ST8SIA6-AS1, SLC39A12-AS1, MLLT10, DNAJC1, MSRB2, ENSG00000286924, OTUD1, AL512603.2, KIAA1217,
THNSL1, ABI1, RNU6-490P, LOC105376479, AL359546.1, ENSG00000237797, ENSG00000289412, CCDC7, ENSG00000286409, PARD3, AL603824.1, ZNF33A, ZNF37A, ENSG00000283930, LOC441666, ZNF37BP, ZNF33B, LOC105378268, CUBNP1, HNRNPF, ZNF239, ZNF485, CAP1P2, ZNF22-AS1, ZNF22,
CUBNP3, ENSG00000254929, AC068898.2, ASAH2B, AL589794.2, CSTF2T, DKK1, PRKG1-AS1, ENSG00000232115, UBE2D1, JMJD1C-AS1, AL133551.1, DDX50, KIFBP, SRGN, NODAL, SGPL1, ENSG00000289738, PSAP, ENSG00000289592, DDIT4, DDIT4-AS1, DNAJB12, MRPS16, ENSG00000227540,
ANXA7, SEC24C, LOC124902453, DUSP13B, ZNF503, ZNF503-AS2, ENSG00000272692, AL391421.1, RPS24, TMEM254, ENSG00000230091, GRID1-AS2, ATAD1, CFL1P1, MIR4679-2, MIR4679-1, IFIT1, PANK1-AS1, KIF20B, AL157400.3, MARCHF5, CEP55, RBP4, NOC3L, ENTPD1,
LCOR, FRAT1, ANKRD2, HOGA1, ENSG00000249967, ZFYVE27, GOT1, GOT1-DT, DNMBP, ERLIN1, CHUK, ENSG00000227492, HIF1AN, MRPL43, TWNK, LZTS2, SFXN3, PDZD7, ENSG00000288844, ARMH3, CUEDC2, RPS15AP29, PDCD11, ATP5MK, GSTO1,
CFAP58, CFAP58-DT, LINC02661, PDCD4, ENSG00000203497, ACSL5, ENSG00000233547, HABP2, CASP7, NHLRC2, DCLRE1A, LINC02930, FGFR2, NSMCE4A, TACC2, PLEKHA1, C10orf88, IKZF5, ACADSB, LHPP, ABRAXAS2, AL157888.1, EDRF1-DT, MGMT, PPP2R2D,
JAKMIP3, INPP5A, MIR6743, SIRT3, PSMD13, ENSG00000289568, LOC124906938, LSP1, ENSG00000229671, AC132217.1, CARS1, AC108448.3, NUP98, PGAP2, OR55B1P, TRIM21, ENSG00000291144, TRIM6, TRIM6-TRIM34, LOC101927825, CAVIN3, HPX, TAF10, SYT9-AS1, EIF3F,
TRIM66, RPL27A, TMEM41B, ZNF143, ZNF143-AS1, AMPD3, IRAG1, ZBED5, ZBED5-AS1, AC124276.1, AC009806.1, ENSG00000255401, FAR1, ENSG00000254791, COPB1, C11orf58, NUCB2, LDHA, UEVLD, PRMT3, SLC17A6, SLC17A6-DT, LGR4, LIN7C, BDNF-AS,
BDNF, KIF18A, METTL15, LINC02742, QSER1, TCP11L1, CAT, TRIM44, RAG1, TRAF6, ENSG00000280331, AC068205.1, HSD17B12, ALKBH3-AS1, AC087521.3, PEX16, DGKZ, AC021573.1, PACSIN3, NR1H3, FNBP4, CNOT12, AP000781.1, SLC43A3, SELENOH,
ENSG00000254732, ENSG00000289621, LOC102723575, LINC02739, PATL1, MS4A1, PRPF19, ENSG00000257052, TMEM109, TMEM109-DT, SLC15A3, VPS37C, TMEM216, SAXO4, MYRF-AS1, FADS2, FADS1, AHNAK, AP001363.2, EEF1G, ENSG00000289562, INTS5, UBXN1, ZBTB3, STX5,
STX5-DT, TEX54, SNHG1, SNORD25, SNORD26, MACROD1, STIP1, ENSG00000288852, ENSG00000289486, BAD, GPR137, PRDX5, TRMT112, ENSG00000289058, CDCA5, ZFPL1, CDC42EP2, SLC25A45, ENSG00000290057, FAUP4, ENSG00000289883, ENSG00000278217, MAP3K11, OVOL1-AS1, KLC2,
LOC124902694, RAB1B, ENSG00000254762, AP001107.3, SLC29A2, ENSG00000256349, POLD4, AP003419.2, NDUFS8, GLTC1, KMT5B, GAL, LINC02747, LTO1, FADD, CLPB, STARD10, FAM168A, MRPL48, COA4, UCP2, AP003717.4, ENSG00000256189, SLCO2B1, ARRB1,
AP001922.2, RN7SL786P, EMSY, EMSY-DT, AP001189.5, PAK1, AP003680.1, LINC02728, ANKRD42, CCDC90B, ENSG00000255234, DLG2, TMEM126B, EED, ENSG00000288809, CTSC, LOC101929174, ENSG00000279684, SMCO4, ENSG00000250519, AMOTL1, CCDC82, JRKL, YAP1, ENSG00000289383,
C11orf65, ARHGAP20, LINC02550, DLAT, LINC02703, BUD13, BUD13-DT, PAFAH1B2, ENSG00000254678, MPZL3, ATP5MG, AP001267.1, ENSG00000285827, KMT2A, TMEM25, TTC36-AS1, PHLDB1, AP004609.1, MIR4492, RN7SL688P, CENATAC, ENSG00000255121, SLC37A4, VPS11, LOC124902769,
HINFP, MCAM, GRIK4, SORL1, BLID, MIRLET7A2, AP000926.2, MIR4493, GRAMD1B, ZNF202, ENSG00000290080, OR8B6P, ESAM, ESAM-AS1, SLC37A2, STT3A, ENSG00000149557, DDX25, PUS3, FOXRED1, SRPRA, MIR8052, AP002856.3, NINJ2-AS1, NINJ2,
ADIPOR2, CACNA2D4, AC005342.1, ENSG00000250770, PARP11, ENSG00000242444, FERRY3, RAD51AP1, KCNA1, AC005906.2, CD9, SCNN1A, AC005840.2, ENSG00000276718, ZNF384, ENSG00000289303, ENSG00000111671, RPL13P5, LPCAT3, AICDA, LINC02367, AC009533.3, AC009533.4, LOC105369728, ENSG00000291107,
STYK1, YBX3, LINC02366, BCL2L14, CREBL2, RPL37AP9, MIR614, ATF7IP, ENSG00000244573, ENSG00000290040, ART4, RERG, AC073651.1, LDHB, ENSG00000285854, C2CD5, ENSG00000250166, SOX5, LINC02909, DNAI7, ETFRF1, AC092794.1, AC022509.3, AC022509.4, ITPR2,
STK38L, PPFIBP1, ERGIC2, ETFBKMT, AMN1, AMN1-AS1, ENSG00000252204, PKP2, RPL7AP74, SLC2A13, CNTN1, NELL2, SLC38A2-AS1, ENDOU, HDAC7, SENP1, PFKM, KANSL2, TUBA1C, ENSG00000258101, TROAP, C1QL4, MCRS1, PRPF40B, FMNL3,
NCKAP5L, BCDIN3D-AS1, ENSG00000257531, ACVR1B, ENSG00000241146, IGFBP6, SOAT2, PFDN5, ENSG00000288663, PRR13, ENSG00000257379, PCBP2, ATF7, ATF7-NPFF, HOXC13, NFE2, COPZ1, ENSG00000289854, NCKAP1L, AC009779.5, PYM1, AC025162.2, PA2G4, AC034102.7, MYL6B,
NABP2, SLC39A5, BAZ2A, NACA, ENSG00000278400, NAB2, STAT6, DTX3, ARHGEF25, OS9, METTL1, EEF1AKMT3, ENSG00000257921, GIHCG, PPM1H, ENSG00000256083, LLPH, LLPH-DT, LINC02408, RAP1B, ENSG00000289173, MDM2, AC020656.2, AC020656.1, CCT2,
MIR3913-1, MIR3913-2, PRANCR, LOC124902964, TBC1D15, TPH2, LNCOG, TMTC3, CEP290, AC009522.1, ENSG00000205056, CEP83, CEP83-DT, ENSG00000258846, RN7SL176P, SCYL2, DEPDC4, GNPTAB, WASHC3, NUP37, PARPBP, NFYB, CHST11, C12orf75, RIC8B,
ENSG00000257545, ENSG00000257129, SSH1, ALKBH2, AC084876.1, GPN3, FAM216A, TCTN1, ATXN2, ATXN2-AS, DDX54, RITA1, SLC8B1, RBM19, AC078880.3, SPRING1, RNFT2, ENSG00000290033, FBXO21, CIT, GCN1, RPLP0, PXN-AS1, RNU4-1, DYNLL1,
SRSF9, CABP1, C12orf43, P2RX4, RNF34, ENSG00000286586, AC084018.1, AC084018.2, PSMD9, ENSG00000256950, AC069503.4, DIABLO, ENSG00000252192, OGFOD2, ABCB9, ENSG00000256028, CDK2AP1, RILPL2, DDX55, ATP6V0A2, NCOR2, LOC124903045, AACS, SFSWAP, AC138466.1,
LINC02361, PXMP2, POLE, ENSG00000256632, PGAM5, ANKLE2, ENSG00000238132, TPTE2-AS1, IL17D, AL161772.1, FGF9, ENSG00000289860, ENSG00000289332, LINC00463, LINC01053, NUP58, AL590787.1, CDK8, AL159978.1, ENSG00000232162, LNX2, ENSG00000289302, ALOX5AP, TEX26-AS2, RFC3,
CCDC169, CCDC169-SOHLH2, FREM2, ELF1, KBTBD7, VWA8, VWA8-AS1, AKAP11, ENSG00000271216, ENSG00000289852, NUFIP1, GPALPP1, ENSG00000229303, ZC3H13, CPB2-AS1, SUCLA2, NUDT15, RCBTB2, AL157813.1, ENSG00000289900, CAB39L, MIR3613, TRIM13, ENSG00000233672, INTS6,
WDFY2, DHRS12, ENSG00000231856, VPS36, SUGT1, SUGT1-DT, TDRD3, CLN5, ENSG00000283208, RBM26, RBM26-AS1, SLITRK6, UGGT2, RAP2A, AL442067.3, IPO5, RN7SKP9, GPR18, ENSG00000285448, AL137139.2, TPP2, BIVM, BIVM-ERCC5, NALF1, MYO16,
ENSG00000290808, TUBGCP3, CDC16, CHAMP1, METTL17, HNRNPC, RPGRIP1, LOC107984643, ENSG00000256221, TRDD3, TRAJ50, TRAJ49, TRAJ35, TRAJ36, TRAJ34, TRAJ33, TRAJ21, TRAJ20, TRAJ13, TRAJ12, TRAJ11, TRAJ8, RBM23, ENSG00000237054, PRMT5,
PRMT5-DT, AJUBA, ENSG00000280129, CDH24, SLC7A8, DHRS2, DHRS4, DHRS4-AS1, PCK2, DCAF11, IPO4, AL136295.17, NFATC4, AL161663.2, G2E3, SCFD1, NUBPL, ENSG00000257155, EAPP, ENSG00000151327, RALGAPA1, BRMS1L, AL162311.3, AL121790.2, TTC6,
ENSG00000258568, ENSG00000278009, RPL36AL, MGAT2, DNAAF2, RN7SL3, ENSG00000214900, VCPKMT, ENSG00000288855, PYGL, FRMD6, ENSG00000258537, AL163953.1, RPS3AP46, BMP4, GMFB, CGRRF1, AL158801.3, JKAMP, L3HYPDH, SIX4, ENSG00000258445, RHOJ, SYNE2, ESR2,
AL161756.1, AL355076.2, FUT8, ENSG00000276116, GPHN, AL359232.1, ATP6V1D, EIF2S1, TMEM229B, PIGH, ARG2, ENSG00000258623, LOC107984709, ZFP36L1, SLC39A9, ERH, SLC8A3, ZFYVE1, COQ6, FAM161B, NPC2, ISCA2, YLPM1, ENSG00000289340, AF107885.2,
TGFB3, ANGEL1, CIPC, ENSG00000259164, POMT2, GSTZ1, AHSA1, VIPAS39, SPTLC2, ALKBH1, SLIRP, CEP128, STON2, LINC02328, PTPN21, AL162171.1, EML5, ENSG00000258380, TDP1, TTC7B-AS2, DGLUCY, CCDC88C, ENSG00000258446, CCDC88C-DT, PPP4R3A,
TRIP11, ATXN3, ITPK1, AL049839.3, DICER1, DICER1-AS1, SYNE3, SYNE3-AS1, TCL1B, TCL1A, VRK1, YY1, ENSG00000258982, SNORD114-28, SNORD114-27, ENSG00000289049, PPP2R5C, ENSG00000259088, MOK, RCOR1, AL132801.1, MARK3, TRMT61A, ENSG00000260285, AL132712.1,
INF2, IGHVIII-26-1, IGHV3-49, AC127522.1, ARHGAP11B, MTMR10, ENSG00000259720, ARHGAP11A, ARHGAP11A-SCG5, ENSG00000259505, NOP10, NUTM1, ACTC1, GJD2-DT, LINC01852, RASGRP1, LOC105370777, FSIP1, LOC105370941, RTF1, ITPKA, MGA, TMEM87A, GANC, HAUS2,
LRRC57, ENSG00000285942, CCNDBP1, AC068724.1, LOC124903478, SERF2, MFAP1, FRMD5, EIF3J, EIF3J-DT, RNU1-119P, COXFA4L3, ENSG00000259354, AC090527.3, SQOR, CEP152, ENSG00000259700, MIR4716, RN7SL494P, TRPM7, LOC128092252, ENSG00000273674, AP4E1, GNB5, ENSG00000259577,
ENSG00000280362, RSL24D1, PIGB, PIGBOS1, TEX9, POLR2M, RNF111, CCNB2, GTF2A2, BNIP2, ENSG00000259238, ENSG00000259513, VPS13C, ENSG00000259251, LOC107984784, RAB8B, USP3, HERC1, MIR422A, SNX1, CIAO2A, ZNF609, SPG21, SLC51B, RASL12,
SLC24A1, INTS14, DIS3L, DIS3L-AS1, ZWILCH, RPL4, SMAD6, SMAD3, ENSG00000259347, ANP32A, RPLP1, MIR629, UACA, THSD4, PKM, ARID3B, CSK, MPI, SCAMP5, ENSG00000260483, AC105137.2, SNUPN, UBE2Q2, ENSG00000278991, HMG20A,
PEAK1, CIB2, ENSG00000259562, ENSG00000279235, ST20-MTHFS, ENSG00000288604, TLNRD1, LOC128071545, WHAMM, BTBD1, MIR4515, PDE8A, MRPS11, MRPL46, AEN, MFGE8, FANCI, LOC105371031, KIF7, SEMA4B, HDDC3, ENSG00000258384, CHD2, MIR3175, ENSG00000258754,
ARRDC4, LUNAR1, LINS1, ASB7, CHSY1, PCSK6, PCSK6-AS1, MRPL28, RAB40C, ANTKMT, LMF1, TSR3, GNPTG, UNKL, HAGH, FAHD1, TBL3, ENSG00000277602, ZNF598, NTHL1, TSC2, RNPS1, ENSG00000260778, CCNF, AMDHD2,
CEMP1, MIR3178, PDPK1, KCTD5, ENSG00000279901, SRRM2, SRRM2-AS1, ELOB, AC092117.1, LOC101929566, PAQR4, ENSG00000289281, ZNF174, ZSCAN32, LOC105371062, SRL, LINC01569, DNAAF8, ANKS3, ROGDI, AC005774.2, ENSG00000140650, TMEM186, CARHSP1, CARHSP1-DT,
USP7, CIITA, AC133065.1, AC009121.4, SNN, TXNDC11, ENSG00000262420, SNX29, NPIPB2, ENSG00000259899, CEP20, ABCC1, ENSG00000279415, AC009152.3, SYT17, TMC5-AS1, UMOD, ANKS4B, LOC105371123, ABCA15P, ENSG00000283421, MOSMO, AC092119.3, POLR3E, CDR2,
CDR2-DT, UBFD1, EARS2, AC008870.1, AQP8, KATNIP, GTF3C1, SBK1, LOC124903670, APOBR, NUPR1, SPNS1, ENSG00000261067, ENSG00000289181, KIF22, LOC112694756, YPEL3, YPEL3-DT, ZNF768, ENSG00000278922, ZNF764, ZNF688, AC002310.2, ZNF689, ENSG00000289491,
ENSG00000280211, ZNF629, MIR762HG, MIR4519, CTF1, ENSG00000280132, KRABD5, MYLK3, HDIP1, LONP2, AC026470.2, AC007610.2, ENSG00000260249, CYLD-AS2, FTO, IRX5, ENSG00000289307, CES1, CES5A, OGFOD1, NUDT21, MT1F, CPNE2, PSME3IP1, CCL22,
DOK4, CCDC102A, KIFC3, SPMIP8, MMP15, CSNK2A2, SETD6, ENSG00000289004, SLC38A7, AC012325.1, PDP2, RRAD, PHAF1, NOL3, ZDHHC1, ACD, PARD6A, GFOD2, PSMB10, ENSG00000261884, SLC12A4, SMPD3, AC099521.3, TANGO6, TMED6,
ENSG00000259900, NFAT5, MIR1538, WWP2, FCSK, ENSG00000260156, ZNF23, ENSG00000247324, RFWD3, TMPOP2, GABARAPL2, ADAT1, KARS1, ENSG00000166848, NUDT7, VAT1L, LINC01229, MAFTRR, CMC2, CENPN, ENSG00000286221, C16orf46, ENSG00000245059, GAN, ENSG00000289067,
CMIP, SDR42E1, RN7SKP190, MLYCD, MBTPS1, ENSG00000260018, AC092275.1, GINS2, COX4I1, EMC8, IRF8, ENSG00000268804, AC092723.5, ENSG00000270385, BANP, ZFPM1, MVD, SNAI3-AS1, RNF166, CTU2, APRT, ACSF3, AC092120.1, ANKRD11, RPL13,
VPS9D1, TUBB3, AC092143.2, DBNDD1, GLOD4, MRM3, ABR, YWHAE, MYO1C, INPP5K, PITPNA-AS1, RILP, PRPF8, AC130343.2, SERPINF2, RAP1GAP2, EMC6, TAX1BP3, P2RX5, P2RX5-TAX1BP3, NCBP3, ATP2A3, ANKFY1, ENSG00000261863, ARRB2,
GP1BA, RNF167, SLC25A11, ZNF232, ZNF232-AS1, ZNF594, ZNF594-DT, SCIMP, MED31, C17orf100, AC004706.1, MIR4520-1, MIR4520-2, SLC13A5, ENSG00000215067, RNASEK, MIR497, MIR195, ASGR1, ENSG00000279812, KCTD11, CHRNB1, CD68, WRAP53, TP53,
ENSG00000288993, BORCS6, USP43, AC118755.2, DNAH9, COX10, COX10-DT, HS3ST3B1, AC002553.1, PIGL, MIR1288, TRPV2, AC093484.2, FLCN, ENSG00000264187, RASD1, PEMT, AC020558.1, B9D1, MAPK7, MFAP4, AC004448.1, SLC47A1, AKAP10, TMEM11,
TMEM11-DT, TUFMP1, AC129926.2, KSR1, LYRM9, ENSG00000266202, TMEM97, TNFAIP1, IFT20, ENSG00000273171, UNC119, PIGS, TRAF4, AC010761.2, ENSG00000264138, ERAL1, FAM222B, TAOK1, AC068025.1, MIR4523, SSH2, AC023389.1, LOC124904117, GOSR1, KRT17P3,
AC127024.2, TEFM, NF1, MIR4733HG, MIR4733, COPRS, LOC105371734, MYO1D, MYO1D-DT, UNC45B, SLFN5, AC022916.1, AC022706.1, SLFN14, AP2B1, CCL5, RDM1, CCL3, PIGW, MYO19, LHX1-DT, AATF, TADA2A, ACACA, AC243571.2,
DDX52, CWC25, MIR4727, MED1, STARD3, ERBB2, PGAP3, MIEN1, IKZF3, PSMD3, ENSG00000265799, MED24, CASC3, ENSG00000287644, ENSG00000279806, CCR7, ENSG00000279775, KRT12, KRTAP2-4, KRT19, KRT17, P3H4, FKBP10, KLHL11, DNAJC7,
CAVIN1, HSD17B1-AS1, PSMC3IP, AC067852.5, PLEKHH3, CCR10, BECN1, PSME3, MIR6781, RND2, LOC124904138, LINC00910, RNU2-4P, ENSG00000288909, CD300LG, ENSG00000261514, UBTF, GFAP, C1QL1, MAPT, GOSR2, ENSG00000261886, ENSG00000262633, SCRN2, NFE2L1,
NFE2L1-DT, CALCOCO2, SNF8, ENSG00000289021, ENSG00000251461, FAM117A, KAT7, DLX4, PPP1R9B, AC015909.4, ENSG00000262408, SCPEP1, MSI2, ENSG00000286732, MRPS23, CUEDC1, MKS1, LPO, LOC105371841, RNF43, PPM1E, RNU6-450P, TUBD1, RPS6KB1, LOC100996660,
AC025048.7, AC025048.1, ENSG00000213228, APPBP2, ENSG00000259349, PPM1D, BCAS3, TBX2, AC005746.2, ENSG00000267280, MED13, METTL2A, TANC2, AC005972.3, DCAF7, ENSG00000288894, LIMD2, PSMC5, FTSJ3, SNORD104, SNHG25, SNORA50C, ENSG00000281311, MILR1, RGS9,
BPTF, AMZ2, AC005332.4, ENSG00000290793, PRKAR1A, ABCA8, ENSG00000228639, LINC01152, SOX9, SOX9-AS1, ENSG00000266501, CDC42EP4, TTYH2, MGC16275, RNA5SP448, CD300LB, LOC107985074, NAT9, SLC38A12, ATP5PD, KCTD2, ENSG00000265342, SMIM5, ERLN, RECQL5,
SAP30BP, TRIM47, TRIM65, AC087289.2, RNF157-AS1, FOXJ1, LOC105274304, SEPTIN9, AC111170.1, TK1, AFMID, CYTH1, EIF4A3, ENSG00000279259, ENDOV, RNF213-AS1, BAIAP2, BAIAP2-DT, SLC38A10, BAHCC1, ENSG00000279692, HGS, ARL16, ANAPC11, ALYREF,
SIRT7, GPS1, RFNG, FASN, CSNK1D, ENSG00000287737, CYBC1, NARF, NARF-AS2, TYMS, ENSG00000176912, AP001178.1, LPIN2, DLGAP1-AS6, LINC00667, ENSG00000264575, AP001496.2, MIR4317, AP000864.1, TWSG1, AP001033.3, RAB31, VAPA, AC006238.1, PIEZO2,
CHMP1B, GNAL, AP005137.2, SEH1L, RNMT, MIMS1, ABHD3, RMC1, LINC02958, TTC39C, TTC39C-AS1, OSBPL1A, AQP4-AS1, LRRC37A7P, ENSG00000289064, MAPRE2, ENSG00000280365, SLC14A2, ARK2N, KATNAL2, MIR4527HG, ENSG00000279250, C18orf32, AC100778.3, MIR1539,
LIPG, ACAA2, SCARNA17, ENSG00000252139, ENSG00000267322, SKA1, SMAD4, ENSG00000289868, C18orf54, STARD6, LINC01929, ATP8B1-AS1, ATP8B1, ENSG00000267396, AC105105.3, AC105105.1, ALPK2-AS1, AC090409.1, AC064801.1, SERPINB7, CD226, AC090415.2, TIMM21, FBXO15, CYB5A,
AC090398.2, ADNP2, ENSG00000282508, AC004449.1, PLPPR3, KISS1R, ARID3A, TMEM259, RNU6-2, POLR2E, SBNO2, ATP5F1D, FAM174C, ENSG00000279488, C19orf25, REEP6, PCSK4, AC012615.4, KLF16, ADAT3, SCAMP4, MKNK2, DOT1L, LMNB2, THOP1,
ZNF555, ZNF556, ZNF77, ENSG00000288906, TLE5, SMIM24, PIP5K1C, EEF2, CHAF1A, UBXN6, SEMA6B, KDM4B, DUS3L, MLLT1, ALKBH7, KHSRP, C3, SH2D3A, ENSG00000290427, TIMM44, AC010336.8, ELAVL1, MARCHF2, ENSG00000267986, ZNF317,
ZNF266, ENSG00000287275, ZNF121, LOC124900430, UBL5, PIN1, PIN1-DT, SHFL, AC020931.1, DNMT1, ICAM1, ICAM4-AS1, ICAM3, ATG4D, KRI1, ENSG00000267082, ANGPTL8, ECSIT, ZNF823, ZNF700, ENSG00000267179, ENSG00000286098, ZNF136, ZNF709, ENSG00000269755,
ENSG00000196826, ENSG00000230310, ZNF564, ZNF791, ZNF490, PRDX2, THSD8, FARSA, NFIX, ENSG00000267598, YJU2B, PODNL1, PALM3, ENSG00000141858, PRKACA, SMIM46, ENSG00000266913, TECR, MIR639, NDUFB7, CLEC17A, ADGRE3, ZNF333, HACL2, CYP4F12

Transcription factor: SRF (serum response factor)
